Organism: Homo sapiens
Source: Harmonizome dataset GeneRIF Biological Term Annotations
Set type: biological term
Association: gene-biological term associations from literature-supported statements describing functions of genes
Measurement: association by literature curation

Genes (868):
KIAA1549, POU3F3, MIR93, MACC1, SATB1, PER2, TNFRSF6B, EHD3, NTRK1, LGR5, HDAC1, NTN4, PAX6, IER3, ASIC2, NGF, MIR16-1, TNFSF10, MIR566, TNFSF13, NCF2, ID2, PROM1, BDH1, MCM7,
MIR23A, DDAH1, BMPR1A, SIRT1, VAV3, PKIB, EPHB2, PREP, GRIA2, RPA3, RBFOX1, TMEM18, GDF15, PARP1, EFNA1, CDKN2B, SDCBP, HOXB9, BIRC5, TP73, MIR675, RASSF5, FOXA1, EREG, MMP7,
TET1, TNFRSF12A, SLC7A5, SETDB1, VSNL1, ADGRE3, CCNH, PEG3, VOPP1, IGFBP2, IFITM1, NFIX, NANOG, MIR125A, CTSB, STAT3, SOX5, SOX9, TCF7L2, TRPV1, DDX5, EZH2, PRMT1, LIG4, NFKBIA,
MIR205, PLAUR, CXCR4, NOB1, HAVCR2, PTBP2, MXI1, SPHKAP, PDGFD, ALKBH2, SH3PXD2A, POSTN, STAT2, IRGM, EGF, STUB1, KDR, SMAD4, HMMR, DIRAS3, WNT2, STAT6, NOS2, WNK1, STC2,
STMN1, DUSP26, EDNRB, HGF, CDKN2A, EIF2AK3, RACK1, MIR124-1, MGMT, CTSD, YAP1, PTPN6, FHL2, MIR125B2, IFITM3, CALCR, MCM3, MEG3, CENPU, MIR17, LRIG3, ALDH1A3, SEMA3C, BEX2, CDKN1B,
TLR9, MMP1, PTEN, DNM2, XRCC1, PPIA, MIR155, AKT1, IBSP, CDKN1A, L1CAM, BRD7, IKBKE, ADAMTS5, TFAP2A, IDH1, TXN, WNT5A, MIR328, FLT1, CXCR3, ACTN4, DIABLO, WWOX, EPHB1,
GLS2, MIR17HG, PTPRK, MAPK3, IL10, ZAR1, SLC7A11, IL24, CCN1, EGLN3, TEK, PCSK6, ASIC1, PHLDB1, EIF4E, GART, CALD1, CDK6, E2F1, PTK2B, RAP2A, PDE4C, MCRS1, LYN, BMF,
MIR181D, DOCK1, USP7, RBBP6, EGFL7, AJAP1, GSTP1, SOX2, CDKN2D, RAB18, HSPA1A, BNIP3, SIRT2, LATS1, MAPK14, UHRF2, ATP23, FGFR3, RIPK1, CCNY, MIR137, TOP2A, TRAF6, ID3, MAP2K3,
BAD, PEA15, SIM2, SRF, CCL2, MIR211, OXCT1, NGFR, REST, KANK1, FURIN, VIM, MIR136, TNFSF13B, GLIPR1, CD151, TNFRSF11B, MIR9-1, NREP, BSG, ALOX5, MIR145, MIR206, FOXM1, MIR195,
MRC2, BCL2L11, MKNK1, NF1, CNR1, ADAM3A, TERT, PYGO2, NOTCH1, MIR20A, PRKG2, MIR204, CXCL8, MIR335, MMP19, SPINT2, ABCB6, NOX4, IKBKB, DPP4, LGI1, ZEB2, MIR185, ATF5, BEX1,
PER1, NDRG4, HOTAIR, PAWR, CCND1, TERF2IP, UBD, VEGFA, HSP90AA1, HYAL3, EPAS1, LOX, PSMD10, TPT1, DNMT1, ADAM17, IL17A, SOCS3, TACR1, MIR218-1, EPO, CD40, TAFAZZIN, ALOX15, KAZALD1,
TREH, KNG1, CDH13, H2AX, PRKAA2, PRKCA, RAC1, MIR15B, MIR16-2, CTAG1B, VEGFC, MIR96, MIR200A, NOP53, MIR29C, HSP90AA2P, BAG3, MIR31, MIR98, IGF1R, TWIST1, MIR149, UBE2C, DKK1, ITGB5,
CHI3L1, MIR135A1, WEE1, LILRB1, SLC9A1, JAK2, ATM, PLK1, SMC1A, DVL1, JUN, LGR4, MIR181A1, CD44, NUAK1, S1PR2, BDNF, HOXD10, CPEB1, SCNN1G, PAX3, ING4, EMP3, CTNNBIP1, SLC7A7,
CAMK2G, AKT3, PTPRJ, CCL20, KCNA3, ANO1, MIR26A1, PHF3, ST14, TRIP6, RAD51, ELMO1, MIR224, SMAD2, NODAL, IL13RA2, AQP4, ERN1, MIR222, CD24, IL4, MIA, CCN2, CD274, STIP1,
SOD1, MIR656, ACSS2, NEWENTRY, GSK3B, APP, GAS6, UTS2R, HRAS, HMOX1, TNFRSF19, SLC38A3, ADAMTS9, MIR214, CCDC26, IQGAP1, ROBO1, NRP1, SCNN1A, MIR7-1, CDH11, PROM2, MIR486-1, QKI, TRPC6,
SHC3, MDK, XRCC4, TRPV2, HFE, TRPC1, EPOR, MIR92A1, MIR23B, MIR300, IDO1, ATP1B2, MIR203A, PTTG1, YBX1, TNFRSF13B, SOX21, LRIG1, NEDD9, MCM2, SLC2A3, MTHFR, FOXQ1, NUCLEOLIN, GJA1,
HYAL2, ADGRB1, CD40LG, SEPTIN7, EFNB2, NDRG2, ARL4A, DIAPH1, VCAN, OSR1, PSMD9, SH3GL3, CHRM2, SERPINF1, STK11, MIR383, CP, IGFBP3, CADM3, PAK4, HYAL1, CDK2AP1, PIK3CA, MDM4, PEBP1,
ACSL5, LRRC4, POU5F1, PA2G4, SUMO1, BCL2L2, CLCN2, EFEMP1, SRD5A1, RHOB, KCNA5, SLC12A2, HBP1, GRPR, SDC1, SPP1, PHB1, GLI1, PLD2, FN1, FABP7, LTA4H, PCBP2, GABRA1, E2F3,
ACTN1, ITGB3, JAG1, GRIA1, CAPNS1, CBL, LAMA4, KCNMA1, BCAT1, FGF2, H19, CYBB, MAGED4, LEP, AQP9, PRKN, ARHGEF6, MIR196A1, MIR143, ZNRD2, CACYBP, MYT1L, GAB2, HMGB1, SASH1,
SP1, SPHK1, TIMP2, SULF2, GLS, ERCC2, VHL, TNFSF11, PDCD1, VDR, RTN4R, CSF3, MIR196A2, CDK7, KLF9, FAS, IL6, ILK, CEBPB, NFIC, ENO1, MDM2, ACAT1, IFNB1, SLC8A2,
MMP2, CBX7, VAV1, HES6, RTEL1, ECT2, SPDYA, TMEFF2, MIR30E, CCNE1, SEL1L, EIF4EBP1, EPHA2, MIR223, CAMK2B, BCAR1, HPSE, MIR106B, FPR1, SLC2A1, VAT1, LAMA5, CDKN1C, HP, SUV39H1,
ILF2, ELAVL1, B4GALT5, PDGFB, CLPTM1L, CNTN1, TRADD, ZMYND10, PTPRD, ITGB1, SCAI, ERBB2, NR2E1, PTPRU, EEF2K, RPS6KB1, CCR2, SOX11, RELA, FZD4, KCNN4, KLF4, GOLPH3, FEN1, CADM1,
GSTM1, MAPK1, AXL, USP22, FOS, MIR503, DNMT3B, CX3CR1, MIR107, RECK, TGFB1, BIRC7, FBXW7, ADAM33, NLK, PLD1, WIPF1, SALL4, MIF, CDH1, HMGA1, HSPA5, ANGPT2, KIF23, MIR21,
ICOSLG, RASSF1, BMP4, NDRG1, PRKCD, MPG, MYC, UBE2I, IL6ST, ARF6, PRMT5, MIR182, AGPS, CD248, MIR19A, BDKRB2, CRY1, MTRR, RELB, NFE2L2, MTDH, TLR2, CARD10, DACH1, GSTT1,
TIGAR, ATR, ERCC4, NES, MAGED1, GSTM3, VEGFB, PIK3CG, MET, SPOCK2, LGALS14, MIR524, MIR26B, MMP13, ULK2, MIR221, SRC, GDNF, HES1, DUSP4, WT1, PCDHGA11, SEMA3A, MIR128-1, SPARCL1,
FRK, THBS1, BRMS1, NRXN3, ID4, RBX1, TNC, APEX1, FASLG, ADD3, COPS5, RAB21, NFKB1, HDAC3, MYH2, PPIL3, MIR27A, MSN, SERPINH1, FGFR1, LGALS1, CXCL12, CNTNAP2, AQP1, FSCN1,
RBP1, TRIO, INSR, CRY2, MKI67, POLK, PRKCI, PLAU, IL7R, ITGAV, MIR146A, TACC3, MIR326, SEMA5A, MSI1, PDGFRB, GAS1, PTN, B3GNT8, MTOR, MIR34A, TFRC, MIR200B, XPO1, HOXD9,
ECRG4, MIR30A, CDH2, BCL2, FUT4, PTK2, CDK4, CXCL10, MMP12, ETV4, IL4R, IDH2, PIAS3, CHD5, PSEN2, CLOCK, F3, NRG1, CSPG4, NUMB, CREB3L1, SLIT2, LTBP1, MIR193B, PTPRM,
ATRX, MCL1, MIR146B, CCRL2, BAX, PDPK1, ABCG2, DKK3, CTNNB1, CLCN3, ITGA5, ICAM1, MIR132, ITGB2, FOXO1, TNFRSF17, RNF138, RALBP1, DCN, PTCH1, MIR92B, FKBP5, NUMBL, DBN1, ARCN1,
SLC27A3, PIWIL3, TFPI2, NFIA, SLC67A1, SHH, IL13, DCX, EPHB4, ZFX, ANKRD6, ANXA2, MIR381, CCND3, PRDX2, ERVW-1, ZFP36, BRAF, P2RX7, PKM, CA9, IL2RA, SLC39A4, LIG1, SERPINE1,
MIR650, MMP9, CD68, MIR210, PIWIL1, TGM2, TNF, MT1E, GFAP, PARK7, ACKR3, S100A9, CERS6, IRF3, ADGB, RFX1, RARB, POLL, SMAD3, RTN4, MIR10B, OTX2, MIR183, HSPA8, P4HB,
HIF1A, MUC15, MMP14, IL2, RPSA, AHR, NF2, STC1, TAC1, PLXNB3, PDGFA, DPYSL5, RUNX3, XRCC3, EFNA5, MAPK8, EPS8, TP53, BMI1, CASP3, MAP2K4, SELP, ACVR1, RHOA, PTGS2,
NRP2, CREB1, MIIP, CRP, SPARC, AKT2, NAIP, ESR2, GFOD3P, NAT2, MIR329-1, ITGA3, FASN, MMP16, IL12B, ERCC1, EGFR, PDGFRA, AURKB, FOXP3, CFLAR, ACT, STAT5B, ROCK2, IGF1,
RBL2, MIR99A, NBEAL1, TNFSF12, SFRP1, MBL2, CDKN2C, FXYD3, FOXO3, CRYAB, FOSB, TNFAIP3, PIK3R1, PGGT1B, DLL1, USP2, BCAN, CYGB, IL13RA1, ANXA1, LIMS1, IRAK3, TGFB2, F2RL1, OSM,
MIR181B1, STAT1, RAF1, FANCD2, SIRT6, ITSN1, XIAP, CALR, CAB39, KCNMB1, ROCK1, PANX2, RAC3, CASP8, BDH2, P2RY6, HDAC2, MIR451A

Gene list: glioma
A primary or metastatic malignant neoplasm involving the brain or spinal cord. Representative examples include anaplastic astrocytoma, glioblastoma, anaplastic (malignant) meningioma, lymphoma, and metastatic carcinoma from another anatomic site.. Benign and malignant central nervous system neoplasms derived from glial cells (i.e., astrocytes, oligodendrocytes, and ependymocytes). Astrocytes may give rise to astrocytomas ( ASTROCYTOMA) or glioblastoma multiforme (see GLIOBLASTOMA). Oligodendrocytes give rise to oligodendrogliomas ( OLIGODENDROGLIOMA) and ependymocytes may undergo transformation to become EPENDYMOMA; CHOROID PLEXUS NEOPLASMS; or colloid cysts of the third ventricle (MeSH). (Experimental Factor Ontology, EFO_0000326)
